# cellular response to indole-3-methanol (GO:0071681)

Organism: Homo sapiens
Source: miEAA, GO Annotations indirect mature

microRNAs (95):
hsa-miR-1-3p hsa-miR-101-3p hsa-miR-10b-5p hsa-miR-1226-3p hsa-miR-122b-5p hsa-miR-124-3p hsa-miR-125a-3p hsa-miR-129-5p hsa-miR-1297 hsa-miR-1323 hsa-miR-138-5p hsa-miR-142-3p hsa-miR-146a-5p hsa-miR-150-3p hsa-miR-155-5p hsa-miR-15a-5p hsa-miR-16-5p hsa-miR-181a-5p hsa-miR-183-3p hsa-miR-186-5p hsa-miR-192-5p hsa-miR-193b-3p hsa-miR-199a-5p hsa-miR-200a-3p hsa-miR-200a-5p
hsa-miR-200c-5p hsa-miR-203a-3p hsa-miR-204-5p hsa-miR-20b-5p hsa-miR-21-5p hsa-miR-2113 hsa-miR-212-3p hsa-miR-214-3p hsa-miR-215-5p hsa-miR-218-5p hsa-miR-221-3p hsa-miR-224-5p hsa-miR-23a-3p hsa-miR-24-3p hsa-miR-25-3p hsa-miR-26a-5p hsa-miR-26b-5p hsa-miR-296-3p hsa-miR-30a-5p hsa-miR-30c-5p hsa-miR-3144-3p hsa-miR-3162-3p hsa-miR-320a-3p hsa-miR-331-3p hsa-miR-335-5p
hsa-miR-34a-3p hsa-miR-34a-5p hsa-miR-34b-5p hsa-miR-34c-3p hsa-miR-34c-5p hsa-miR-3688-5p hsa-miR-370-3p hsa-miR-371a-5p hsa-miR-375-3p hsa-miR-3973 hsa-miR-421 hsa-miR-4255 hsa-miR-4465 hsa-miR-4474-3p hsa-miR-4726-3p hsa-miR-4765 hsa-miR-483-3p hsa-miR-484 hsa-miR-498-5p hsa-miR-5010-3p hsa-miR-506-5p hsa-miR-512-5p hsa-miR-520g-3p hsa-miR-520h hsa-miR-532-3p
hsa-miR-544a hsa-miR-548l hsa-miR-5586-3p hsa-miR-607 hsa-miR-615-3p hsa-miR-624-3p hsa-miR-6872-3p hsa-miR-7108-5p hsa-miR-744-5p hsa-miR-769-3p hsa-miR-7849-3p hsa-miR-8062 hsa-miR-875-5p hsa-miR-885-5p hsa-miR-888-5p hsa-miR-891a-3p hsa-miR-9-3p hsa-miR-9-5p hsa-miR-92a-3p hsa-miR-99b-3p
